SIX1 (Homo sapiens): relations recorded in MSigDB transcription factor motif sets

SIX1 has its expression controlled by AR; CUX1; FOXN1; FOXO4; GATA1; GATA3; GATA6; GCM1; GFI1; GTF2A1; GTF2A2; HNF1A; IRF1; IRF8; LEF1; LHX3; LMO2; MAF; MAX; MAZ; MECOM; MIF; MYC; NR1H4; NR3C1.
SIX1 has its expression controlled by ONECUT1; PBX1; PCBP1; PITX2; POU1F1; POU2F1; POU3F2; PRRX2; RFX1; SOX9; STAT1; STAT2; TFAP2A; TFAP2C; VSX1; ZHX2.